Gene list: Multiple Sclerosis, Relapsing-Remitting
Species: Homo sapiens
Database: Harmonizome dataset DisGeNET Gene-Disease Associations
Link: https://www.disgenet.org/browser/0/1/0/C0751967
Set type: disease
Association: gene-disease associations curated from genetic association studies
Measurement: genetic association by data aggregation from genome-wide association and other genetic association studies

Genes (182):
AADAC, ACTB, AIM2, ALB, ALOX15, APEX1, APOE, AQP4, BCL2, BDNF, BMP2, BMP4, BMP5, BRD2, CARD16, CASP1, CBS, CCL11, CCL2, CCL26, CCL5, CD14, CD19, CD24, CD28,
CD52, CFL1, CHI3L1, CNGB1, COP1, CRYAB, CSF2, CTLA4, CX3CL1, CX3CR1, CXCL10, CXCL8, CXCR3, CYP24A1, DDIT3, DGCR8, DHCR24, DUOX1, DUOX2, ENTPD1, ERMN, ERVW-1, FAS, FASLG, FBXW4,
FCGR2A, FCGR3A, FGF23, FOXP3, FST, GEM, GH1, GRK2, HINT2, HLA-A, HLA-DQA1, HLA-DRB1, HLA-G, HP, HPRT1, HSPB3, ICAM1, IFNA1, IFNA13, IFNB1, IFNG, IGF1, IGFBP3, IL10, IL11,
IL12B, IL12RB2, IL15, IL17A, IL17D, IL18, IL1B, IL1RN, IL2, IL23A, IL23R, IL27, IL2RA, IL31, IL4, IL6, IL7R, ISG20, ITGA4, ITGB1, KIR3DL1, KL, KLF4, KRT20, LAMC2,
LBR, LEP, LEPR, LRRC32, LTA, MAPT, MBP, MBTPS1, MEFV, MMP2, MMP9, MOG, MS4A1, MT-CO1, MT-CO2, MTHFR, MYC, NAT1, NEFL, NFE2L2, NINJ2, NKRF, NLRC4, NLRP1, NLRP3,
NOS2, NOX3, NR4A2, PDXP, PECAM1, PHEX, PIAS3, PLD1, PLP1, PML, POU5F1, PPARGC1A, PRCC, PRDX5, PSMB8, PTH, PTHLH, RBM45, RGCC, RO60, RRN3, RTN4R, S1PR1, SDC1, SEMA3A,
SIRT1, SLC19A1, SLC6A3, SLFN12, SNCA, SOCS1, SOX2, SPG11, SPINK7, SPNS2, SPP1, TAP2, TGFB1, TGM6, TIMP2, TLR7, TLR9, TNF, TNFRSF1A, TNFRSF1B, TNFSF10, TNFSF15, TOR2A, TRAF2, TRPV1,
TSPO, UBC, UBE2D2, VCAM1, VDR, VEGFA, YWHAZ
